SOX6 (Homo sapiens): relations recorded in MSigDB transcription factor motif sets

SOX6 has its expression controlled by FOXJ2; FOXO4; HNF1A; LEF1; PBX1; SOX5; SRY; TCF4.